ZBTB49 (zinc finger and BTB domain containing 49)
Homo sapiens, ChEA3 tissue library, colon

Content: genes co-expressed with the factor in samples of this tissue

Co-expressed genes (300):
RNF181 TMX2-CTNND1 NCBP2AS2 MED31 AC096664.1 SNAP23P1 NUDT8 COX7A2 UBA3 NDUFC1 TMEM126A UQCR10 IL31RA DPP3 RPS15AP6 LRRC47 THAP7 GAPDHP2 RNF121 NDUFB4P1 LRPAP1 TPM3P1 BOLA2B DHRS7B GAPDHP63
TZMP1 MAIP1 RP11-16L9.1 OCIAD2 RWDD3 NOG CLVS1 MRPL32 IMP3 IL9R SPATC1L RPL36AL MTCO1P15 RP5-878I13.1 AGTRAP TMED9 GAPDHP40 TMA16 C11orf52 ANKRD39 EFNA4 PDCL WDR20 SMUG1 MED30
CIB1 TOR1A IFI27L2 IER3IP1 HSD17B10 ANXA2P2 C19orf25 ING2 PIP5KL1 SMIM22 C5orf15 LTC4S GSTP1 CNFN HINT2 DYNLT2B TIMM10B IGKV1-12 ACOX3 FKBP7 IKBKB SLC66A3 TFF3 RP5-862P8.3 HEATR3
CLYBL RP11-567M21.3 RP11-1021N1.1 TSLIG2 AGK TBL2 CSTF1 KRT84 BCKDHA SPDEF SHLD3 GOT2 SPTSSA TMEM25 POLR2L DCTPP1 RP11-111K18.1 MESD KRT18P31 POLE4 LEMD3 SNAPC5 ZSWIM4 CHMP2B SPSB1
MYL12B KRT8P34 CKLF LHPP VRK3 PSMG2 IGKV1-33 NEUROD2 MRPS18C IGFALS PPIB PPM1N XXBAC-BPG181M17.5 SIK3 IL32 PEX11G SCGB2A1 AAMP HGH1 KRT8P43 RP11-154D6.2 COX8A CRBN SLC35E4 C15orf61
IGHMBP2 ARV1 RNF130 AC006509.7 PRRT3 LSM2 ABI3 SHPK PRMT7 PDCD2L ATP6V1F KRT18P34 MED10 C8orf88 GLRX3 METTL25 MGST2 RAB7B TMEM35B GOLGA2P10 MANBAL NPAT BPGM ESPNP ZNF420
SDR39U1 NOAZFP DEDD CTDSPL2 PLA2G10 AREL1 PARS2 YWHAZP4 NALF1 PIP4P2 HMGN5 GPR108 TAF1B MTCO2P12 POLR2G CDC123 ATP6V1G1 SENP8 DYNLT3 FAAH ATP5PO MRS2 APOBEC3D AIG1 C1QTNF12
ABRAXAS2 POGLUT1 U2AF1 DHRS7 IL2RG KRT8P50 DDX43 AP000687.1 EPDR1 ZNF209P PPIC TRBV9 CWC15 CCL7 B3GNT2 HSPA14 SLC38A12 KIAA0513 WDFY1 NTNG1 NTRK1 PABPN1 PSMB5 CNGA1 ZDHHC4
XYLB GABBR2 WDR48 KRT18P9 COX16 ADPGK DNASE2 SCAMP3 TEFM ZMAT5 YBX1P1 ELP3 HIC1 CTB-134H23.3 GALK1 LGMN RABAC1 TCEA1 PCMT1 C11orf24 PRR34 TYROBP NOXO1 TPT1P2 KRT8P46
BLNK ACBD3 NDUFB2 MRPS6 EDEM2 CD58 ERG28 DHX29 R3HCC1L NKX3-1 SDF2L1 CD320 LRTM1 SUMF1 RCE1 CRIPT RAB19 MARK2 XYLT2 CH507-42P11.1 AIF1 CREB3L4 KRT8P7 SMNDC1 CCDC107
LRRC37A5P CCDC34 LPAR5 BSCL2 ZNF596 CNKSR2 AZIN1 IGKV6D-21 RPP25 RPL35 DHRSX UBE2N RP3-417G15.1 FKBP1C TUBAL3 RPL7P59 SNRPF SLC4A1APP1 PTGER2 CTBS ANXA2P1 ACTL10 RTN2 RP11-25H11.1 MED29
SLC10A7 OCEL1 ANAPC11 ABHD14A NICOL1 POTEJ AC108479.2 CTA-351J1.1 RP11-599B13.6 PRIMPOL SFN PCSK1N GADD45G TMED4 KRTCAP2 HMGB1P48 EIF1 ATG4A PCYOX1L TMEM131L GTF2H1 PRKRA DPH6 GMPR2 GGT6
